Organism: Macaca mulatta
Source: Gene Ontology annotations
Aspect: biological process
Evidence codes: IEA electronic annotation

Genes annotated directly (1):
- PRKCA (protein kinase C alpha): involved in, IEA

GO term: positive regulation of angiotensin-activated signaling pathway
Any process that activates or increases the frequency, rate or extent of the angiotensin-activated signaling pathway.
Identifier: GO:0110063
Parent terms: is a positive regulation of G protein-coupled receptor signaling pathway; is a regulation of angiotensin-activated signaling pathway
Regulates: positively regulates angiotensin-activated signaling pathway
